Organism: Homo sapiens
Source: Enrichr library Rare Diseases GeneRIF ARCHS4 Predictions
Set type: genes associated with a disease
Resource: https://www.ncbi.nlm.nih.gov/gene/about-generif

Genes (200):
ABCC1, ACTN1, ACTR2, ACTR3, ADAM9, ADGRA2, ANO6, ANTXR2, ANXA11, ANXA5, ANXA6, ARHGAP31, ARHGEF11, ARHGEF2, ATP13A3, BCL3, C1R, CAPN2, CAPZB, CAVIN1, CD151, CD248, CD68, CD81, CEBPB,
CHMP4B, CHPF2, CKAP4, CLIC4, COL12A1, COL16A1, COL5A1, COL6A1, COL6A2, COL6A3, CRIM1, CTSB, CTSL, CTSZ, CYFIP1, DDR2, DRAM1, DSE, ECE1, EFEMP2, EHBP1L1, EHD1, EHD2, EHD4, ELF4,
EMILIN1, EMILIN2, EMP1, ENG, EPAS1, EVC, EXT1, FAM20C, FBLN2, FBN1, FCGRT, FKBP10, FLII, FLNA, FMNL3, FN1, FNDC3B, FOSL2, FRMD6, FSTL1, FURIN, GAA, GAS6, GNAI2, GNS,
GRINA, GRN, H6PD, HDLBP, HEG1, HELZ2, HEXB, ICAM1, IER3, IGF2R, IGFBP4, IL13RA1, ISY1-RAB43, ITGB1, KHNYN, KIRREL1, LAMA4, LAMB1, LAMB2, LAMC1, LAMP1, LASP1, LGALS1, LHFPL2, LMNA,
LOXL2, LRP1, LRP10, LTBP2, MAN2B1, MAPKAPK2, METRNL, MGAT1, MMP14, MMP2, MRC2, MSC, MSN, MVP, MXRA8, MYH9, MYO1C, MYO1E, MYO9B, MYOF, NAGLU, NDST1, NFKB2, NIBAN2, NID1,
NOTCH2, NUCB1, OGFR, PALM2AKAP2, PARVA, PCOLCE, PDCD1LG2, PDGFRB, PFKFB3, PI4K2A, PICALM, PLAUR, PLEKHM2, PLEKHO2, PLXNB2, PLXND1, PNPLA6, PPARD, PPP1R18, PSAP, PXDC1, RAB35, RAB5C, RAPGEF1, RCN3,
RELB, RRAS, RRBP1, SBNO2, SDF4, SEC24D, SEC61A1, SEPTIN9, SERPINH1, SLC12A4, SLC15A3, SLC16A3, SLC39A7, SNX18, SNX33, SNX9, SPHK1, SPSB1, SQOR, SRC, STAT6, SUPT6H, SZRD1, TBC1D2B, TFE3,
TGFBI, TGFBR2, TGOLN2, THBS1, TICAM1, TIMP2, TLN1, TMBIM1, TMEM127, TNFRSF1A, TNIP1, TNS3, TPM4, TRAM2, TRIM25, TRIP10, TSPAN4, UBE2Z, VASN, VIM, WDR1, ZC3H12A, ZDHHC5, ZNFX1, ZYX

Gene list: Localized scleroderma
